# uterine carcinosarcoma (part 1 of 2)

Organism: Rattus norvegicus
Source: Rat Genome Database disease ontology annotations
Evidence codes: ISO sequence orthology

A uterine body mixed cancer that has material basis in both endometrial carcinoma and sarcoma.

Genes annotated directly (306):
- Aars2: ISO from ClinVar PMID:28492532
- Abca1 (ATP binding cassette subfamily A member 1): ISO from ClinVar PMID:10431237
- Abcb6 (ATP binding cassette subfamily B member 6): ISO from ClinVar PMID:25741868
- Abcd4: ISO from ClinVar PMID:25741868
- Acot9: ISO from ClinVar PMID:25741868
- Acvrl1: ISO from ClinVar PMID:25741868
- Adamts10: ISO from ClinVar PMID:25741868
- Adamts9: ISO from ClinVar PMID:25741868
- Agap3 (ArfGAP with GTPase domain, ankyrin repeat and PH domain 3): ISO from ClinVar PMID:25741868
- Agrn (agrin): ISO from ClinVar PMID:28492532
- Aire: ISO from ClinVar PMID:25741868
- Akt1: ISO from ClinVar PMID:25741868
- Aldh18a1: ISO from ClinVar PMID:25741868
- Aldh5a1: ISO from ClinVar PMID:28492532
- Aldh7a1: ISO from ClinVar PMID:25741868
- Alg8 (ALG8, alpha-1,3-glucosyltransferase): ISO from ClinVar PMID:25741868
- Alpk3: ISO from ClinVar PMID:24033266
- Ankrd1: ISO from ClinVar PMID:25741868
- Ankrd26: ISO from ClinVar PMID:25741868
- Ano10: ISO from ClinVar PMID:25741868
- Ano3: ISO from ClinVar PMID:25741868
- Anxa11 (annexin A11): ISO from ClinVar PMID:25741868
- Ap5z1: ISO from ClinVar PMID:25741868
- Arl13b: ISO from ClinVar PMID:25741868
- Arsl: ISO from ClinVar PMID:25741868
- Atp2b2: ISO from ClinVar PMID:25741868
- Axl: ISO from ClinVar PMID:25741868
- B4galnt1: ISO from ClinVar PMID:25741868
- Bgn: ISO from ClinVar PMID:25741868
- Bicra: ISO from ClinVar PMID:25741868
- Birc2 (baculoviral IAP repeat-containing 2): ISO from ClinVar PMID:25741868
- Brip1: ISO from ClinVar PMID:25741868
- C1qc: ISO from ClinVar PMID:25741868
- C3: ISO from ClinVar PMID:25741868
- Ca8: ISO from ClinVar PMID:25741868
- Cacna1c: ISO from ClinVar PMID:25741868
- Cacna1f: ISO from ClinVar PMID:28341476
- Capn3: ISO from ClinVar PMID:10330340
- Card11: ISO from ClinVar PMID:25741868
- Cars2: ISO from ClinVar PMID:25741868
- Casz1: ISO from ClinVar PMID:25741868
- Ccm2: ISO from ClinVar PMID:25741868
- Ccn1: ISO from ClinVar PMID:25741868
- Ccnf: ISO from ClinVar PMID:25741868
- Cd101: ISO from ClinVar PMID:25741868
- Cd33: ISO from ClinVar PMID:25741868
- Cdc14a: ISO from ClinVar PMID:24033266
- Cdh23: ISO from ClinVar PMID:25741868
- Cdin1: ISO from ClinVar PMID:25741868
- Cdk5rap2 (CDK5 regulatory subunit associated protein 2): ISO from ClinVar PMID:25741868
- Cdkn2a: disease progression, ISO PMID:16803529
- Cep120: ISO from ClinVar PMID:25741868
- Cep164: ISO from ClinVar PMID:25741868
- Cep290: ISO from ClinVar PMID:16199547
- Cep63: ISO from ClinVar PMID:18414213
- Cfap418: ISO from ClinVar PMID:28492532
- Chrnb1: ISO from ClinVar PMID:18414213
- Cib1: ISO from ClinVar PMID:25741868
- Cit: ISO from ClinVar PMID:25741868
- Clcn1: ISO from ClinVar PMID:25741868
- Cntn4: ISO from ClinVar PMID:25741868
- Cntn6: ISO from ClinVar PMID:25741868
- Coasy: ISO from ClinVar PMID:25741868
- Cog2: ISO from ClinVar PMID:25741868
- Col12a1: ISO from ClinVar PMID:25741868
- Col13a1: ISO from ClinVar PMID:25741868
- Col1a1: ISO from ClinVar PMID:11317364
- Col4a1: ISO from ClinVar PMID:22522439
- Col4a2: ISO from ClinVar PMID:22209247
- Col4a5 (collagen type IV alpha 5 chain): ISO from ClinVar PMID:10094548
- Col5a1 (collagen type V alpha 1 chain): ISO from ClinVar PMID:25741868
- Col6a1: ISO from ClinVar PMID:25741868
- Col6a3: ISO from ClinVar PMID:18414213
- Col7a1: ISO from ClinVar PMID:19814614
- Col9a1: ISO from ClinVar PMID:25741868
- Col9a3: ISO from ClinVar PMID:25741868
- Coq8b: ISO from ClinVar PMID:25741868
- Cpt1a: ISO from ClinVar PMID:25741868
- Ctdp1: ISO from ClinVar PMID:25741868
- Ctnnd2: ISO from ClinVar PMID:25741868
- Ctps1: ISO from ClinVar PMID:25741868
- Ctrc: ISO from ClinVar PMID:25741868
- Cwf19l1: ISO from ClinVar PMID:25741868
- Cycs (cytochrome c, somatic): ISO from ClinVar PMID:25741868
- Cyp2d4: ISO from ClinVar PMID:15159443
- Dbt: ISO from ClinVar PMID:25741868
- Dctn1: ISO from ClinVar PMID:19506225
- Ddc: ISO from ClinVar PMID:25741868
- Ddost: ISO from ClinVar PMID:25741868
- Ddx25: ISO from ClinVar PMID:25741868
- Dhodh: ISO from ClinVar PMID:25741868
- Diaph1: ISO from ClinVar PMID:24033266
- Dld: ISO from ClinVar PMID:25741868
- Dmd: ISO from ClinVar PMID:23757202
- Dmxl2: ISO from ClinVar PMID:25741868
- Dnaaf1: ISO from ClinVar PMID:24033266
- Dnah11: ISO from ClinVar PMID:24033266
- Dnajc13: ISO from ClinVar PMID:25741868
- Dnajc21: ISO from ClinVar PMID:25741868
- Dock2: ISO from ClinVar PMID:25741868
- Drc4: ISO from ClinVar PMID:28492532
- Dysf: ISO from ClinVar PMID:25741868
- Eftud2: ISO from ClinVar PMID:25741868
- Egln3: ISO from ClinVar PMID:25741868
- Eif2b2 (eukaryotic translation initiation factor 2B subunit beta): ISO from ClinVar PMID:25741868
- Eif2b3: ISO from ClinVar PMID:25741868
- Eif4g1: ISO from ClinVar PMID:25741868
- Erbb4: ISO from ClinVar PMID:25741868
- Ercc6: ISO from ClinVar PMID:25741868
- Fam20c: ISO from ClinVar PMID:25741868
- Fbn2: ISO from ClinVar PMID:18414213
- Fermt3: ISO from ClinVar PMID:24033266
- Fgd4: ISO from ClinVar PMID:25741868
- Flad1: ISO from ClinVar PMID:25741868
- Fli1 (Fli-1 proto-oncogene, ETS transcription factor): ISO from ClinVar PMID:25741868
- Flt4: ISO from ClinVar PMID:25741868
- Fmn1 (formin 1): ISO from ClinVar PMID:25741868
- Fn1: ISO from ClinVar PMID:28492532
- Fras1: ISO from ClinVar PMID:25741868
- Frem1: ISO from ClinVar PMID:25741868
- Frem2: ISO from ClinVar PMID:25741868
- Ftcd: ISO from ClinVar PMID:25741868
- Fyb1: ISO from ClinVar PMID:25741868
- Galns: ISO from ClinVar PMID:25741868
- Ganab: ISO from ClinVar PMID:25741868
- Gen1: ISO from ClinVar PMID:25741868
- Gfm1: ISO from ClinVar PMID:25741868
- Gns: ISO from ClinVar PMID:25741868
- Gp6: ISO from ClinVar PMID:25741868
- Gpt2: ISO from ClinVar PMID:25741868
- Grik2: ISO from ClinVar PMID:25741868
- Gsn: ISO from ClinVar PMID:25741868
- Gsr (glutathione-disulfide reductase): ISO from ClinVar PMID:25741868
- Hadhb: ISO from ClinVar PMID:25741868
- Herc1: ISO from ClinVar PMID:25741868
- Hibch: ISO from ClinVar PMID:25741868
- Hira: ISO from ClinVar PMID:25741868
- Idh3a: ISO from ClinVar PMID:25741868
- Ift43: ISO from ClinVar PMID:16199547
- Ikbkb: ISO from ClinVar PMID:25741868
- Inpp5k: ISO from ClinVar PMID:25741868
- Insl3 (insulin-like 3): ISO from ClinVar PMID:25741868
- Itga7: ISO from ClinVar PMID:28492532
- Itpr1: ISO from ClinVar PMID:25741868
- Jak3: ISO from ClinVar PMID:25741868
- Kank1: ISO from ClinVar PMID:25741868
- Kansl1: ISO from ClinVar PMID:25741868
- Katnip: ISO from ClinVar PMID:25741868
- Kif11: ISO from ClinVar PMID:25741868
- Kif5a: ISO from ClinVar PMID:25741868
- Kit: ISO PMID:17367465
- Lacc1: ISO from ClinVar PMID:25741868
- Lama1 (laminin subunit alpha 1): ISO from ClinVar PMID:25741868
- Lama2: ISO from ClinVar PMID:12552556
- Lama5: ISO from ClinVar PMID:25741868
- Lamb2: ISO from ClinVar PMID:25741868
- Lamc3: ISO from ClinVar PMID:25741868
- Lat: ISO from ClinVar PMID:25741868
- Lct: ISO from ClinVar PMID:25741868
- Ldb3: ISO from ClinVar PMID:25741868
- Lig1: ISO from ClinVar PMID:24033266
- Lmf1: ISO from ClinVar PMID:25741868
- Lrp5: ISO from ClinVar PMID:15024691
- Lrpprc: ISO from ClinVar PMID:31589614
- Lss: ISO from ClinVar PMID:25741868
- Ltbp2: ISO from ClinVar PMID:28492532
- Magt1: ISO from ClinVar PMID:25741868
- Map3k1: ISO from ClinVar PMID:25741868
- Mapk8ip3: ISO from ClinVar PMID:25741868
- Med13l (mediator complex subunit 13L): ISO from ClinVar PMID:25741868
- Megf10: ISO from ClinVar PMID:24033266
- Mfn2: ISO from ClinVar PMID:16043786
- Mmab: ISO from ClinVar PMID:25741868
- Mme (membrane metallo-endopeptidase): ISO from ClinVar PMID:25741868
- Morc2: ISO from ClinVar PMID:25741868
- Mrpl3: ISO from ClinVar PMID:25741868
- Mug6: ISO from ClinVar PMID:25741868
- Musk: ISO from ClinVar PMID:25741868
- Mybpc1: ISO from ClinVar PMID:25741868
- Myh11: ISO from ClinVar PMID:25741868
- Myh14: ISO from ClinVar PMID:24033266
- Myh7: ISO from ClinVar PMID:24033266
- Mylk: ISO from ClinVar PMID:24033266
- Mylk3: ISO from ClinVar PMID:25741868
- Myo15a: ISO from ClinVar PMID:24033266
- Nbas: ISO from ClinVar PMID:25741868
- Ncor2 (nuclear receptor co-repressor 2): ISO from ClinVar PMID:25741868
- Ndrg1: ISO from ClinVar PMID:25741868
- Ndufaf5: ISO from ClinVar PMID:25741868
- Ndufv1: ISO from ClinVar PMID:25741868
- Neb: ISO from ClinVar PMID:25203624
- Nefh: ISO from ClinVar PMID:25741868
- Nfkb2: ISO from ClinVar PMID:24033266
- Nop10: ISO from ClinVar PMID:25741868
- Nprl3: ISO from ClinVar PMID:28492532
- Nrxn2: ISO from ClinVar PMID:25741868
- Nsmf: ISO from ClinVar PMID:25741868
- Ntrk1: ISO from ClinVar PMID:25741868
- Nup155: ISO from ClinVar PMID:25741868
- Nup93: ISO from ClinVar PMID:25741868
- Opa1: ISO from ClinVar PMID:25741868
- Otof: ISO from ClinVar PMID:19250381
- Otogl: ISO from ClinVar PMID:24033266
- Otx1: ISO from ClinVar PMID:28492532
- P3h1: ISO from ClinVar PMID:25741868
- Pafah1b1: ISO from ClinVar PMID:25741868
- Palb2: ISO from ClinVar PMID:17200672
- Pdgfra: ISO from ClinVar PMID:20169295
- Pdgfrb: ISO from ClinVar PMID:25741868
- Pdha1: ISO from ClinVar PMID:25741868
- Pex5: ISO from ClinVar PMID:25741868
- Phgdh: ISO from ClinVar PMID:25741868
- Piezo1: ISO from ClinVar PMID:25741868
- Piga: ISO from ClinVar PMID:10087994
- Pign: ISO from ClinVar PMID:25741868
- Pitx2: ISO from ClinVar PMID:28492532
- Pms1: ISO from ClinVar PMID:28492532
- Polq: ISO from ClinVar PMID:25741868
- Pot1: ISO from ClinVar PMID:25741868
- Prdm5: ISO from ClinVar PMID:25741868
- Prkg1: ISO from ClinVar PMID:25741868
- Prom1: ISO from CTD PMID:21919130
- Ptgs1: ISO from ClinVar PMID:25741868
- Ptpro: ISO from ClinVar PMID:25741868
- Rab11fip5: ISO from ClinVar PMID:28492532
- Rab3gap2: ISO from ClinVar PMID:25741868
- Rapsn: ISO from ClinVar PMID:25741868
- Rars2 (arginyl-tRNA synthetase 2, mitochondrial): ISO from ClinVar PMID:25741868
- Rb1: ISO from ClinVar PMID:24033266
- Ret: ISO from ClinVar PMID:24033266
- Rnaseh1: ISO from ClinVar PMID:25741868
- Rpgr: ISO from ClinVar PMID:24033266
- Rps29: ISO from ClinVar PMID:25741868
- Runx2: ISO from ClinVar PMID:25741868
- Ryr3: ISO from ClinVar PMID:25741868
- Samd11: ISO from ClinVar PMID:25741868
- Serpini1: ISO from ClinVar PMID:25741868
- Setd5: ISO from ClinVar PMID:25741868
- Sgcd: ISO from ClinVar PMID:24033266
- Shox1: ISO from ClinVar PMID:12362035
- Sik1 (salt-inducible kinase 1): ISO from ClinVar PMID:25741868
- Slc17a5: ISO from ClinVar PMID:25741868
- Slc22a14: ISO from ClinVar PMID:25741868
- Slc25a24: ISO from ClinVar PMID:25741868
- Slc39a7: ISO from ClinVar PMID:25741868
- Smarcad1: ISO from ClinVar PMID:25741868
- Smarcal1: ISO from ClinVar PMID:25741868
- Smoc1: ISO from ClinVar PMID:25741868
- Snx10: ISO from ClinVar PMID:25741868
- Sord: ISO from ClinVar PMID:25741868
- Sp110: ISO from ClinVar PMID:25741868
- Sparc: ISO from ClinVar PMID:25741868
- Spast: ISO from ClinVar PMID:25741868
- Speg: ISO from ClinVar PMID:25741868
- Spink5: ISO from ClinVar PMID:25741868
- Sptan1: ISO from ClinVar PMID:25741868
- Srp72: ISO from ClinVar PMID:25741868
- Srpk2: ISO from ClinVar PMID:25741868
- Stat2: ISO from ClinVar PMID:25741868
- Stat3: ISO from ClinVar PMID:25741868
- Stra6: ISO from ClinVar PMID:25741868
- Strc: ISO from ClinVar PMID:24033266
- Syt2: ISO from ClinVar PMID:25741868
- Szt2: ISO from ClinVar PMID:25741868
- Taf1: ISO from ClinVar PMID:25741868
- Taf15: ISO from ClinVar PMID:25741868
- Taldo1: ISO from ClinVar PMID:25741868
- Tap1: ISO from ClinVar PMID:24033266
- Tbc1d24: ISO from ClinVar PMID:24033266
- Tcf20: ISO from ClinVar PMID:25741868
- Tcf3: ISO from ClinVar PMID:25741868
- Tcof1 (treacle ribosome biogenesis factor 1): ISO from ClinVar PMID:25741868
- Tdp1: ISO from ClinVar PMID:25741868
- Tenm3: ISO from ClinVar PMID:25741868
- Tgfb1: ISO from ClinVar PMID:25741868
- Tgm1: ISO from ClinVar PMID:25741868
- Tmem126a (transmembrane protein 126A): ISO from ClinVar PMID:25741868
- Tmem237: ISO from ClinVar PMID:25741868
- Tmprss11e: ISO from ClinVar PMID:25741868
- Tnni2: ISO from ClinVar PMID:25741868
- Tnnt1: ISO from ClinVar PMID:25741868
- Tnxb: ISO from ClinVar PMID:24033266
- Tor1aip1: ISO from ClinVar PMID:25741868
- Tp53: ISO from ClinVar PMID:11793474
- Tpi1: ISO from ClinVar PMID:25741868
- Trappc9: ISO from ClinVar PMID:25741868
- Trip11: ISO from ClinVar PMID:25741868
- Trmu: ISO from ClinVar PMID:25741868
- Trpv4: ISO from ClinVar PMID:25741868
- Trrap: ISO from ClinVar PMID:25741868
- Ttn: ISO from ClinVar PMID:23861362
- Txnl4a: ISO from ClinVar PMID:25741868
- Uchl1: ISO from ClinVar PMID:25741868
- Unc13d: ISO from ClinVar PMID:24033266
- Usp9x: ISO from ClinVar PMID:25741868
- Vps13b: ISO from ClinVar PMID:16648375
- Washc5: ISO from ClinVar PMID:25741868
- Wdr35: ISO from ClinVar PMID:25741868
- Wdr36: ISO from ClinVar PMID:28492532
- Whrn: ISO from ClinVar PMID:24033266
- Wnk4: ISO from ClinVar PMID:25741868
- Wt1 (WT1 transcription factor): ISO from ClinVar PMID:25741868
- Xrcc4: ISO from ClinVar PMID:28492532
- Zap70 (zeta chain of T cell receptor associated protein kinase 70): ISO from ClinVar PMID:25741868
- Zfpm2: ISO from ClinVar PMID:25741868
- Zfyve27: ISO from ClinVar PMID:16826525

Genes annotated directly: ISO from ClinVar (2747):
Prss21, Eri1, Hnrnpdl, Dock11, Lrrc40, Foxred1, Snx5, Fhad1, Tomm34, Pdzrn4, Atxn7l1, Sgtb, Nudt13, Tmem150a, Scyl3, C1h6orf118, Nelfe, Spsb2, Bmp5, Slc26a6, Jph1, Tmem41b, Igf2r, Skic3, Phf20l1,
Slc25a5, Ints3, Rhoj, Wnk2, Apaf1, Lsg1, Cluh, Itga8, Efna5, Bco1, Wdfy3, Abcc12, Urb2, Ifrd1, Tspear, Nup37, Dnajb13, Ryr1, Ccdc40, Glyctk, Zbtb17, Knop1, Itgb5, Tp53i11, Fastkd1,
Nbea, Entpd7, Anpep, Stx18, Lin37, Mboat7, Slc10a7, Stk32b, Nrcam, Atg2a, Inpp5e, Ggact, Pdcd6ip, Itpa, Ezh1, Ppil2, Uhrf1, Nucb2, Ppp1r12b, Myo5c, Nav2, Cand2, Bcl2l11, Tmem68, Rhbdf2,
Nup210, Tmem102, Inpp4b, Bcat1, Fank1, Cacna2d4, Adcy5, Zfyve9, Plod3, Rgs12, Atp9a, Sprtn, Topbp1, Vnn1, Phip, Tardbp, Cpxm2, Tp53bp1, Get4, Col6a5, Aatf, Klrd1, Zdhhc2, Osbpl7, Msh4,
Actr2, Pold2, Ccdc68, Gal, Gprc5a, Slc9c2, Ing3, Pisd, Chrna10, Rab22a, Pde6a, Map3k6, Acsbg1, Parp8, Mcm6, Rai1, Jakmip2, Fbxo5, Slc28a1, Cs, Uqcc6, H2az2, Vsig2, Cds2, Dffb,
Abcg4, Cracr2a, Sos2, Foxk2, Efnb3, Kcna7, Acap2, Vsx1, Trim31, Cfap69, Nectin2, Chd7, Ino80d, Timmdc1, Elapor2, Kin, Elac1, Grb14, Brd9, Rab12, Fyttd1, Ankrd13b, Pros1, Gxylt2, Gask1a,
Ero1b, Ralbp1, Tmtc4, Rab6b, Ankrd33b, Coq5, Pdia5, Cplx1, Tcf25, Ddx24, Trim11, Mdc1, Klhdc3, Aven, Znf354b, Tmem154, Dchs2, Zmpste24, Tsc1, Pnpla3, Snx14, Tspan12, Zc3h18, Zyg11a, Tbc1d9,
Plekhh3, Tbc1d15, Utrn, Srprb, Rptor, Abhd6, Dnajc10, Adamts20, Mrps27, Pam, Atf6, Snx24, Chsy1, Med31, Ppp6r1, Slc1a6, Rnf212, Opn4, Tbc1d2, Slc27a3, Mtdh, Pxdn, Prrg2, Mrpl4, Meiob,
Apbb2, Preb, Olr1, Bltp2, Rnf111, Bltp1, Cnst, Kremen2, Pelp1, Pcdh7, Nt5dc3, Lnpep, Apom, Tango6, Lrrc1, Cyp1b1, Taf8, Trpm2, Psmd13, Ddx56, Atat1, Ablim2, Prdx1, Gfpt2, Sfi1,
Lat2, Gapdh, Pde12, Cacng6, Uaca, Birc6, Cfap61, Mtmr2, Taok1, Kcnt1, Atf5, Rasip1, Abcc10, Jag2, Stil, Lmbrd1, Hps4, Myt1, Htr2a, Tmem63c, Mcm5, Khsrp, Itgb3, Lrp1b, Tbcd,
Stk11, Ptgr3, Nrxn1, Tor1aip2, Fbxw5, Pacrgl, Podxl2, Arid1a, Amotl1, Zmym2, Ccdc62, Clba1, Dtx2, Cdc5l, Ano1, Prkd3, Trdmt1, Slc33a2, Notch4, Tnrc18, Plec, Irf5, Copg2, Sez6, Zkscan2,
Colgalt2, Eps15, Msh3, Ccdc63, Zp3, Csgalnact2, Lzts3, Tatdn3, Cnn3, Podn, Lilrb4, Meox2, Slc7a3, Ptcd3, Nmral1, Muc16, Nlgn1, Kansl2, Osr2, Zmym1, Mrpl11, Lsm6, Upp1, Cnp, Map3k21,
Acer3, Abcb4, Mybl2, Stk10, Ctnnbl1, Prkag3, Ptf1a, Mphosph9, Trpm5, Snrnp40, Cdh11, Emsy, Rgs10, Tram1, Il1r2, Cmc1, Btbd7, Hlx, Fer, Cspp1, Zzz3, Gkap1, Fancd2, Mgat5b, Wdr24,
Arhgap25, Ahr, Senp1, Shank2, Hcfc2, Snapc4, Meak7, Pabpc1l, Abtb2, Bcas2, Arhgap9, R3hcc1l, Gart, Iqgap3, Odr4, Nrdc, Efhb, Stk35, Spata24, Ntpcr, Tom1l1, P2rx2, Trpa1, Exoc2, Tnpo2,
Mtch1, Prss53, Adamts7, C10h16orf96, Icam2, Neurl4, Zfp84, Hddc2, Trak2, Adam22, Plcb2, Myh6, Nol11, Cga, Plekhb2, Alg1, Mad2l2, Cdh4, Itsn1, Edaradd, Nanp, Katnbl1, Cttn, Mgat5, Unc5b,
Lage3, Helz2, Acbd6, Chd2, Tapt1, Apol9a, Wdtc1, Zscan4f, Ddx11, Lrba, Lonp1, Fam78a, Fbxl19, Pou6f1, Zfp384, Lyst, Tmprss6, Scn10a, Col5a3, Samtor, Ranbp2, Cdk4, Plb1, Mfsd8, Ptbp1,
Traip, Deaf1, Ms4a13, Timeless, Scn2a, Tbc1d22a, Pds5b, Adcy1, Ckm, Wdr62, Gaa, Tmem94, Anapc16, Garnl3, Ube2m, Wdr64, Sigirr, Pdgfrl, Cby1, Thoc3, Entpd8, Il4i1, Ulk4, Galk1, Tarbp1,
Lpar1, Nmu, Kiaa1210, Slc37a2, Dhx37, Oas2, Tmprss13, Pknox1, Trim3, Nrf1, Mrpl9, St3gal5, Chrd, Ergic1, Gna15, Hif1an, Psma8, Ssbp4, Ier3ip1-ps1, Pdia6, Sgip1, Sclt1, Cfap107, Mre11, Ezr,
Adgb, Slc68a1, Snd1, Col18a1, Tcerg1, Ptpre, Slain2, Miip, Slc24a4, Col3a1, Nipal4, Cbx2, Cdc25b, Ccdc90b, Trip12, Ccdc15, Ncapg, Rgs3, Hnrnpc, Sh3pxd2b, Vwde, Lrrc55, Pabpc5, Mag, Cdca5,
Heatr1, Sybu, Arfgap3, Krt8, Mtmr1, Auts2, Rims3, Ints6l, Tmprss9, Zfp1, Slc37a1, Erbb3, Pax7, Meis1, Necab2, Nfic, Trmt112, Sack1a, Rbms3, Mettl15, Garem1, Mdga1, Specc1, Tln1, Vdac1

Identifier: DOID:6171
Synonyms: Carcinosarcoma of uterus; malignant mixed mesodermal (Mullerian) tumor; malignant mixed Mullerian tumor; Malignant mixed Mullerian tumour of uterus; mixed mesodermal (Mullerian) tumor; mixed mullerian sarcoma of uterus
Parent terms: is a uterine body mixed cancer; is a carcinosarcoma
